Organism: Homo sapiens
Source: Enrichr library PFOCR Pathways 2023
Set type: genes read from a pathway figure of a published paper
Resource: https://pfocr.wikipathways.org/

Genes (9):
ADAR, IRF3, IRF7, ISG15, MYD88, TBK1, TLR3, TLR7, TLR8

Gene set: PMC4337036 F2
Study: PMC4337036
